GO term: Flemming body
Species: Caenorhabditis elegans
Database: Gene Ontology annotations
Description: A cell part that is the central region of the midbody characterized by a gap in alpha-tubulin staining. It is a dense structure of antiparallel microtubules from the central spindle in the middle of the intercellular bridge.
Identifier: GO:0090543
Parent terms: is a cellular anatomical structure; part of midbody
Aspect: cellular component
Evidence codes: IDA direct assay

Genes annotated directly (1):
- cyk-7 (Cytokinesis defective protein 7): located in, IDA PMID:24217623
